# Butylscopolamine BR

Organism: Homo sapiens
Source: Probes & Drugs

Targets (5):
- CHRM1 (cholinergic receptor muscarinic 1): biochemical pActivity 6.52
- PMP22 (peripheral myelin protein 22): biochemical pActivity 4.07
- CHRM3 (cholinergic receptor muscarinic 3): biochemical pActivity 6.66
- CHRM2 (cholinergic receptor muscarinic 2): biochemical pActivity 6.66
- BLM (BLM RecQ like helicase): biochemical pActivity 8.55
